# quadriplegia

Organism: Homo sapiens
Source: Rat Genome Database disease ontology annotations
Evidence codes: EXP inferred from experiment; IAGP association of genotype and phenotype

Severe or complete loss of motor function in all four limbs which may result from BRAIN DISEASES; SPINAL CORD DISEASES; PERIPHERAL NERVOUS SYSTEM DISEASES; NEUROMUSCULAR DISEASES; or rarely MUSCULAR DISEASES. The locked-in syndrome is characterized by quadriplegia in combination with cranial muscle paralysis. Consciousness is spared and the only retained voluntary motor activity may be limited eye movements. This condition is usually caused by a lesion in the upper BRAIN STEM which injures the descending cortico-spinal and cortico-bulbar tracts.

Genes annotated directly (12):
- ATP1A3 (ATPase Na+/K+ transporting subunit alpha 3): IAGP from ClinVar PMID:15260953
- IDH3G (isocitrate dehydrogenase (NAD(+)) 3 non-catalytic subunit gamma): IAGP from ClinVar PMID:25741868
- IL6 (interleukin 6): susceptibility, IAGP PMID:23415255
- MECP2 (methyl-CpG binding protein 2): IAGP from ClinVar PMID:10767337
- MIPEP (mitochondrial intermediate peptidase): IAGP from ClinVar PMID:25741868
- NFIX (nuclear factor I X): IAGP from ClinVar PMID:25741868
- PMP22 (peripheral myelin protein 22): EXP from CTD PMID:12427913
- RNASEH2B (ribonuclease H2 subunit B): IAGP from ClinVar PMID:16845400
- SART3 (spliceosome associated factor 3, U4/U6 recycling protein): IAGP from ClinVar PMID:37296101
- TBCD (tubulin folding cofactor D): EXP from CTD PMID:27666370
- TUBB2A (tubulin beta 2A class IIa): IAGP from ClinVar PMID:25741868
- UBR5 (ubiquitin protein ligase E3 component n-recognin 5): IAGP from ClinVar PMID:25741868

Genes annotated directly: IAGP from ClinVar (5):
PIK3CA FITM2 COL4A1 ADAR SLC1A4

Further genes annotated to more specific terms (3):
- ELOVL4 (ELOVL fatty acid elongase 4)
- PCDH12 (protocadherin 12)
- PSMC1 (proteasome 26S subunit, ATPase 1)

Identifier: DOID:12835
Synonyms: flaccid quadriplegia; Flaccid Tetraplegia; Paralysis, Spinal, Quadriplegic; Quadriparesis; Quadriplegias; Spastic Quadriplegia
Parent terms: is a central nervous system disease; is a Paralysis
Child terms with annotated genes: neurodevelopmental disorder with poor growth, spastic tetraplegia, and hearing loss (1); Ichthyosis, Spastic Quadriplegia, and Mental Retardation (1); Microcephaly with Spastic Quadriplegia (1)
